# GO0016307 phosphatidylinositol phosphate kinase activity

Organism: Mus musculus
Source: miEAA, miRWalk GO mature

microRNAs (5):
mmu-miR-124-3p, mmu-miR-324-3p, mmu-miR-340-5p, mmu-miR-758-3p, mmu-miR-9-5p
